PITX2 (paired like homeodomain 2)
Homo sapiens, ChEA3 tissue library, other lower GI

Content: genes co-expressed with the factor in samples of this tissue

Co-expressed genes (300):
GATA6, CDX2, SIPA1L3, ISX, FOXA1, PLEKHA6, NHSL1, CEBPA, HNF4A, REG4, NOL4L, NEURL1, INSM1, C2orf72, IL22RA1, GRIK4, FGFR4, USH1C, FGFR3, ST14, FOXA3, SLC39A5, PLEKHG6, SLC22A23, ARHGEF10L,
PADI2, AC009014.3, LRATD1, DUSP16, LRP5, LGALS2, VIL1, NEO1, MYH14, CGN, PLAGL2, SLC27A2, HEPH, ATOH1, CHGA, CELF3, NEDD4L, HNF1A, PTPRF, MYO7B, HEPACAM2, MNX1, SLC9A3, CEBPG, SYT13,
MYRF, TMEM164, PTK2B, CDHR5, URAD, ERBB3, AKAP1, EFNA2, ACSS1, LGALS4, SHISA7, IGSF3, ALDH18A1, CASK, FMO1, B3GNT3, PIK3C2B, AMN, ALDH1B1, FZD7, NKX2-3, EPHX2, NEUROG3, ABR, DOK4,
TSPAN3, HMX2, UNC5CL, NHERF1, MAPK13, MYORG, EPHB2, CRACD, MTMR11, CHP2, RFLNA, XPNPEP2, CRYBA2, PLXNA2, GOLIM4, MYO1D, FOXP4, MUC13, CAMK2N1, MUC17, WSCD2, MUC2, DDC, AC007325.2, GATA5,
CHST13, CLDN2, FEV, ATP9A, HMX3, SLC7A7, SOX9, PKLR, NCAM1, NEUROD1, TMT1B, ITM2C, TFF3, INAVA, ERBB2, IGF2BP1, TJP2, SUCLG2, GCG, MMP15, FARP2, FOXF2, VSTM2B, EPPK1, PRXL2B,
SCGN, RP1-161N10.1, OSBP2, CORO2A, CDC42EP5, NRARP, SYNPO, ACVR1B, KBTBD11, CMIP, SERPINA1, PRAG1, MISP, SEMA6A, MYO7A, TMEM45B, SOWAHA, HADH, SLC6A7, ESPN, ANPEP, IGSF9B, MYO18A, PPARA, MYO5B,
MFN2, WNK2, TSPAN7, CERK, CNNM4, BRPF3, CAMSAP3, CHAT, MAMDC4, MEP1A, PRR5L, LMTK1, GPD1, GPR119, ANKS4B, LASP1, ATP8B1, FRZB, TCF21, EPCAM, NECTIN1, LPAR5, VILL, POF1B, EGF,
RNF128, CACNA2D2, MAF, TMPRSS2, SNRNP200, TRIM14, GPR142, BAHCC1, ADGRB2, CYP2S1, HOXD1, RAP1GAP, ARHGAP27, TUBB2B, IGFBPL1, PLCB3, KIF1A, MAB21L2, CHGB, F2RL1, CHRM4, POFUT1, ESPL1, ACTL6B, CDK18,
RIMS3, ARID3A, AFG3L2, ANKH, REPIN1, FBXO2, SRC, NEURL1B, PPP1R1A, SLC25A3, THRB, FCGRT, LTA4H, SLCO2B1, CDH17, IRF2BP2, STARD10, GNA11, GALNT8, STX3, GSTA1, RXRA, ANO9, GALNT12, NET1,
NHSL3, P2RX1, CLIC5, TMEM176A, ASS1, CPLX2, TLE3, PPP1R12B, GUCY2C, UCN3, EXOC3, ENC1, SH3BGRL2, SEMA4G, MARCHF8, C1orf115, ST6GAL1, KCNJ9, KLHDC8A, DSP, SLC46A3, RNF224, SLC8A3, PRODH, CMTM4,
NIPSNAP1, ATRN, SLC18A3, ATP1A1, IGF2BP3, SLITRK1, IGF2BP2, NELL2, ABCC6, HKDC1, SMAD7, DUSP26, DHRS11, SLC6A20, ATP1B3, ELF4, GPR148, SCPEP1, REEP6, IGSF9, VIPR1, TPRG1L, ILRUN, JADE2, CIB2,
ARHGAP35, PCSK1, PPIP5K1, EFNB1, PBLD, MYT1, KLF5, CELP, SLC5A12, TNIK, CLRN3, PPIAP22, CRKL, SEMA6D, SSTR3, TDP2, DGAT1, SLC45A3, JPH2, AGT, GCNT1, HRH3, DNASE1, SFXN3, DSG2
